Phenotype: resistance to chemicals: absent (azetidine-2-carboxylic acid)
Species: Saccharomyces cerevisiae S288C
Database: Saccharomyces Genome Database phenotype annotations
Parent terms: is a resistance to chemicals: absent

Genes whose perturbation gives this phenotype (4):
- DID4 (ESCRT-III subunit protein DID4): null, classical genetics, minimal urea PMID:16641373
- DOA4 (ubiquitin-specific protease DOA4): null, classical genetics, minimal urea PMID:16641373
- VPS27 (ESCRT-0 subunit protein VPS27): null, classical genetics, minimal urea PMID:16641373
- VPS4 (AAA family ATPase VPS4): null, classical genetics, minimal urea PMID:16641373
